# btg1

Organism: Homo sapiens
Source: Harmonizome dataset GeneRIF Biological Term Annotations
Set type: biological term
Association: gene-biological term associations from literature-supported statements describing functions of genes
Measurement: association by literature curation

B-cell translocation gene 1, anti-proliferative. This gene is a member of an anti-proliferative gene family that regulates cell growth and differentiation. Expression of this gene is highest in the G0/G1 phases of the cell cycle and downregulated when cells progressed through G1. The encoded protein interacts with several nuclear receptors, and functions as a coactivator of cell differentiation. This locus has been shown to be involved in a t(8;12)(q24;q22) chromosomal translocation in a case of B-cell chronic lymphocytic leukemia. [provided by RefSeq, Oct 2008] (NCBI Entrez Gene Database, 694)

Genes (14):
BTG2 TOB1 BTG1 IFI27 GZMB TOB2 CLK1 TNFAIP3 FOXO3 KLF2 CCR5 TNFSF10 IL1RN ZFP36
